# Zfp574

Organism: Mus musculus
Source: miEAA, NPInter mature

microRNAs (3):
mmu-miR-29a-3p, mmu-miR-29b-3p, mmu-miR-29c-3p
